Disease: colon carcinoma
Species: Rattus norvegicus
Database: Rat Genome Database disease ontology annotations
Description: A colon cancer that has material basis in abnormally proliferating cells derives from epithelial cells.
Identifier: DOID:1520
Synonyms: carcinoma of colon; colonic carcinoma
Parent terms: is a colon cancer; is a carcinoma
Child terms with annotated genes: colon adenocarcinoma (3091)
Further genes annotated only to more specific terms: 3068
Evidence codes: IDA direct assay; IMP mutant phenotype; ISO sequence orthology

Genes annotated directly (56):
- Akt1 (AKT serine/threonine kinase 1): ISO from ClinVar PMID:17611497
- Apc (APC regulator of WNT signaling pathway): ISO from ClinVar PMID:10051640; ISO from ClinVar PMID:10077047; ISO from ClinVar PMID:33352971
- Atm (ATM serine/threonine kinase): ISO from ClinVar PMID:10023947; ISO from ClinVar PMID:10817650
- Axin2 (axin 2): ISO PMID:11809809; ISO from ClinVar PMID:21472303
- Bard1 (BRCA1 associated RING domain 1): ISO from ClinVar PMID:25741868
- Bmpr1a (bone morphogenetic protein receptor type 1A): ISO from ClinVar PMID:12417513; ISO from ClinVar PMID:25741868
- Braf (B-Raf proto-oncogene, serine/threonine kinase): ISO from ClinVar | treatment, ISO PMID:22319199
- Brca2 (BRCA2, DNA repair associated): ISO from ClinVar PMID:25741868
- Bub1b (BUB1 mitotic checkpoint serine/threonine kinase B): ISO from ClinVar PMID:25741868
- Calr (calreticulin): treatment, ISO PMID:9858521
- Crkl (CRK like proto-oncogene, adaptor protein): ISO PMID:16391854
- Cxcl10 (C-X-C motif chemokine ligand 10): treatment, ISO PMID:30381616
- Cxcl6 (C-X-C motif chemokine ligand 6): disease progression, IMP PMID:18413816
- Efnb2 (ephrin B2): ameliorates, ISO PMID:15083195
- Fance (FA complementation group E): ISO from ClinVar PMID:25058500
- Fgfr3 (fibroblast growth factor receptor 3): ISO from ClinVar PMID:10053006
- Flcn (folliculin): ISO from ClinVar PMID:12843323; ISO from ClinVar PMID:25741868
- Flt1 (Fms related receptor tyrosine kinase 1): ISO from ClinVar PMID:25741868
- Flt3lg (Fms related receptor tyrosine kinase 3 ligand): treatment, ISO PMID:10842197
- Flt4 (Fms related receptor tyrosine kinase 4): ISO from ClinVar PMID:25741868
- Foxa1 (forkhead box A1): disease progression, ISO PMID:33296605
- Fut1 (fucosyltransferase 1): susceptibility, IMP PMID:9935164
- Fut2 (fucosyltransferase 2): treatment, IMP PMID:7525057
- Hpgd (15-hydroxyprostaglandin dehydrogenase): ISO PMID:19494278
- Igf2r (insulin-like growth factor 2 receptor): ISO PMID:29940770
- Kdr (kinase insert domain receptor): ISO from ClinVar | treatment, ISO PMID:12415261
- Kmt2d (lysine methyltransferase 2D): ISO PMID:20433758
- Mlh1 (mutL homolog 1): ISO from ClinVar PMID:10082584; ISO from ClinVar PMID:12067992; ISO from ClinVar PMID:9611074
- Msh2 (mutS homolog 2): ISO from ClinVar PMID:10023327; ISO from ClinVar PMID:10523644; ISO from ClinVar PMID:29345684; 1 more
- Msh6 (mutS homolog 6): ISO from ClinVar PMID:10413423; ISO from ClinVar PMID:10537275
- Mutyh (mutY DNA glycosylase): ISO from ClinVar PMID:11295288; ISO from ClinVar PMID:12606733; ISO from ClinVar PMID:33343895; 2 more
- Myd88 (MYD88, innate immune signal transduction adaptor): treatment, ISO PMID:20823152
- Palb2 (partner and localizer of BRCA2): ISO from ClinVar PMID:18053174
- Pdgfra (platelet derived growth factor receptor alpha): ISO from ClinVar PMID:24033266
- Pik3ca (phosphatidylinositol-4,5-bisphosphate 3-kinase, catalytic subunit alpha): ISO from ClinVar PMID:15016963; ISO from ClinVar PMID:17376864
- Pms2 (PMS1 homolog 2, mismatch repair system component): ISO from ClinVar PMID:10037723
- Pold1 (DNA polymerase delta 1, catalytic subunit): ISO from ClinVar PMID:25741868
- Pole (DNA polymerase epsilon, catalytic subunit): ISO from ClinVar PMID:15766587; ISO from ClinVar PMID:16199547
- Pparg (peroxisome proliferator-activated receptor gamma): ISO from ClinVar PMID:25741868
- Prf1 (perforin 1): IDA PMID:22420317
- Pten (phosphatase and tensin homolog): ISO from ClinVar PMID:25741868
- Rev3l (REV3 like, DNA directed polymerase zeta catalytic subunit): ISO from ClinVar PMID:25058500
- RT1-Ba (RT1 class II, locus Ba): susceptibility, ISO PMID:11972882
- Slco1b2 (solute carrier organic anion transporter family member 1B2): ISO PMID:19074900
- Src (SRC proto-oncogene, non-receptor tyrosine kinase): ISO PMID:2436227
- Stk11 (serine/threonine kinase 11): ISO from ClinVar PMID:28492532
- Tgfb1 (transforming growth factor, beta 1): disease progression, ISO PMID:11166150
- Tgfb2 (transforming growth factor, beta 2): ISO PMID:10416598 | disease progression, ISO PMID:11166150
- Tlr3 (toll-like receptor 3): ISO PMID:23467704
- Tnfrsf17 (TNF receptor superfamily member 17): ISO PMID:11104810
- Tnfrsf1a (TNF receptor superfamily member 1A): ISO PMID:1655258
- Tnfrsf1b (TNF receptor superfamily member 1B): ISO PMID:1655258
- Tp53 (tumor protein p53): ISO from ClinVar PMID:10411893
- Tyms (thymidylate synthetase): ISO PMID:17848948
- Uba52 (ubiquitin A-52 residue ribosomal protein fusion product 1): ISO PMID:8541345
- Vegfa (vascular endothelial growth factor A): treatment, ISO PMID:18657413

Genes annotated directly: ISO from ClinVar (8):
Bcl10, Brca1, Cdh1, Epcam, Ptpn12, Ptprj, Rad54b, Smad4
